Organism: Homo sapiens
Source: miEAA, NPInter precursor

microRNAs (1):
- hsa-mir-1301

microRNA set: IMPDH1
